Lepidium sativum: curated Gene Ontology annotations
Source: UniProt-GOA
Evidence codes: IDA direct assay

glucosinolate metabolic process (biological process, GO:0019760)
- TFP (Phenyl-N-(sulfonatooxy)methanimidothioate sulfolyase): involved in, IDA PMID:17139450

thiocyanate metabolic process (biological process, GO:0018969)
- TFP: involved in, IDA PMID:17139450
